# 17122647-Table3

Organism: Homo sapiens
Source: Harmonizome dataset GeneSigDB Published Gene Signatures
Set type: PubMedID
Association: gene-PubMedID associations by PubMedID of publication reporting gene signature
Measurement: association by data aggregation

Genes (49):
- ACTN1 (actinin alpha 1)
- AKT1 (AKT serine/threonine kinase 1)
- APOE (apolipoprotein E)
- ARF4 (ARF GTPase 4)
- ARHGEF7 (Rho guanine nucleotide exchange factor 7)
- ARPC5 (actin related protein 2/3 complex subunit 5)
- BCL2L1 (BCL2 like 1)
- BMP7 (bone morphogenetic protein 7)
- CAPN2 (calpain 2)
- CAV1 (caveolin 1)
- COL18A1 (collagen type XVIII alpha 1 chain)
- COL1A1 (collagen type I alpha 1 chain)
- DCN (decorin)
- ENG (endoglin)
- FN1 (fibronectin 1)
- HGF (hepatocyte growth factor)
- HIF1A (hypoxia inducible factor 1 subunit alpha)
- IKBKB (inhibitor of nuclear factor kappa B kinase subunit beta)
- INHBA (inhibin subunit beta A)
- ITGA5 (integrin subunit alpha 5)
- ITGA6 (integrin subunit alpha 6)
- ITGA7 (integrin subunit alpha 7)
- ITGAV (integrin subunit alpha V)
- ITGB1 (integrin subunit beta 1)
- ITGB2 (integrin subunit beta 2)
- ITGB4 (integrin subunit beta 4)
- KDR (kinase insert domain receptor)
- LAMB1 (laminin subunit beta 1)
- LIMS1 (LIM zinc finger domain containing 1)
- MMP1 (matrix metallopeptidase 1)
- MMP12 (matrix metallopeptidase 12)
- MMP19 (matrix metallopeptidase 19)
- MYLK (myosin light chain kinase)
- NEDD9 (neural precursor cell expressed, developmentally down-regulated 9)
- PAK3 (p21 (RAC1) activated kinase 3)
- PGF (placental growth factor)
- PIK3R1 (phosphoinositide-3-kinase regulatory subunit 1)
- PLAU (plasminogen activator, urokinase)
- RRAS (RAS related)
- SERPINA3 (serpin family A member 3)
- SHC1 (SHC adaptor protein 1)
- SOD2 (superoxide dismutase 2)
- TAC1 (tachykinin precursor 1)
- TGFB1 (transforming growth factor beta 1)
- THBS1 (thrombospondin 1)
- TIMP4 (TIMP metallopeptidase inhibitor 4)
- TLN1 (talin 1)
- VCL (vinculin)
- YWHAE (tyrosine 3-monooxygenase/tryptophan 5-monooxygenase activation protein epsilon)

Study: PMID:17122647
Link: http://genesigdb.org/genesigdb/signaturedetail.jsp?signatureId=17122647-Table3
